Compound: L-carnitine
Species: Homo sapiens
Database: DSigDB
Evidence: PubChem bioassay activity

Targets (1):
- SENP8 (SUMO peptidase family member, NEDD8 specific)
